Aplasia/Hypoplasia of the phalanges of the 3rd toe
Homo sapiens, Human Phenotype Ontology gene annotations

Identifier: HP:0010359
Synonyms: Absent/small bones of 3rd toe; Absent/underdeveloped bones of 3rd toe
Parent terms: is a Aplasia/Hypoplasia of the phalanges of the toes; is a Abnormality of the phalanges of the 3rd toe
Child terms with annotated genes: Aplasia of the phalanges of the 3rd toe (3); Aplasia/Hypoplasia of the middle phalanx of the 3rd toe (2)

Genes with this phenotype in their diseases (1):
- MAP3K20 (mitogen-activated protein kinase kinase kinase 20): Split-foot malformation-mesoaxial polydactyly syndrome (ORPHA:488232, frequent)

Further genes annotated to more specific terms (3):
LMNA, EOGT, HOXD13
